Organism: Mus musculus
Source: miEAA, GO Annotations indirect mature

microRNAs (125):
- mmu-let-7b-5p
- mmu-miR-101a-3p
- mmu-miR-101b-3p
- mmu-miR-103-3p
- mmu-miR-1187
- mmu-miR-1192
- mmu-miR-1198-5p
- mmu-miR-122-5p
- mmu-miR-124-3p
- mmu-miR-125b-5p
- mmu-miR-126a-3p
- mmu-miR-126a-5p
- mmu-miR-129-5p
- mmu-miR-130a-3p
- mmu-miR-133a-3p
- mmu-miR-136-5p
- mmu-miR-139-5p
- mmu-miR-141-3p
- mmu-miR-143-3p
- mmu-miR-145a-5p
- mmu-miR-149-5p
- mmu-miR-150-5p
- mmu-miR-151-5p
- mmu-miR-155-5p
- mmu-miR-15a-5p
- mmu-miR-17-5p
- mmu-miR-181a-5p
- mmu-miR-182-5p
- mmu-miR-18a-5p
- mmu-miR-1927
- mmu-miR-1936
- mmu-miR-199a-3p
- mmu-miR-19a-3p
- mmu-miR-19b-3p
- mmu-miR-1a-3p
- mmu-miR-1b-5p
- mmu-miR-200a-3p
- mmu-miR-208a-5p
- mmu-miR-214-3p
- mmu-miR-217-5p
- mmu-miR-223-3p
- mmu-miR-24-3p
- mmu-miR-26a-5p
- mmu-miR-296-3p
- mmu-miR-297a-5p
- mmu-miR-297b-3p
- mmu-miR-298-5p
- mmu-miR-29a-3p
- mmu-miR-29b-1-5p
- mmu-miR-29b-3p
- mmu-miR-301b-3p
- mmu-miR-3065-5p
- mmu-miR-3074-2-3p
- mmu-miR-3090-5p
- mmu-miR-3095-5p
- mmu-miR-30e-5p
- mmu-miR-324-3p
- mmu-miR-329-3p
- mmu-miR-340-5p
- mmu-miR-342-3p
- mmu-miR-342-5p
- mmu-miR-346-3p
- mmu-miR-3473c
- mmu-miR-34b-5p
- mmu-miR-362-3p
- mmu-miR-362-5p
- mmu-miR-377-3p
- mmu-miR-378a-3p
- mmu-miR-381-3p
- mmu-miR-3971
- mmu-miR-425-5p
- mmu-miR-448-3p
- mmu-miR-466a-3p
- mmu-miR-466a-5p
- mmu-miR-466b-3p
- mmu-miR-466c-3p
- mmu-miR-466d-3p
- mmu-miR-466d-5p
- mmu-miR-466e-3p
- mmu-miR-466e-5p
- mmu-miR-466f-3p
- mmu-miR-466h-5p
- mmu-miR-466i-3p
- mmu-miR-466i-5p
- mmu-miR-466j
- mmu-miR-466k
- mmu-miR-466l-3p
- mmu-miR-466l-5p
- mmu-miR-466m-3p
- mmu-miR-466m-5p
- mmu-miR-466n-3p
- mmu-miR-466n-5p
- mmu-miR-466o-3p
- mmu-miR-466p-3p
- mmu-miR-466p-5p
- mmu-miR-467f
- mmu-miR-467g
- mmu-miR-491-5p
- mmu-miR-494-3p
- mmu-miR-495-3p
- mmu-miR-503-5p
- mmu-miR-504-5p
- mmu-miR-5101
- mmu-miR-511-3p
- mmu-miR-5110
- mmu-miR-539-3p
- mmu-miR-541-5p
- mmu-miR-592-5p
- mmu-miR-615-5p
- mmu-miR-669a-3-3p
- mmu-miR-669a-3p
- mmu-miR-669f-3p
- mmu-miR-669i
- mmu-miR-669j
- mmu-miR-669m-3p
- mmu-miR-669m-5p
- mmu-miR-669n
- mmu-miR-669o-3p
- mmu-miR-684
- mmu-miR-697
- mmu-miR-709
- mmu-miR-758-3p
- mmu-miR-7b-5p
- mmu-miR-873a-5p
- mmu-miR-9-5p

microRNA set: insulin-like growth factor receptor signaling pathway (GO:0048009)
